PD232645
Homo sapiens, Probes & Drugs

Targets (4):
- LMNA (lamin A/C): biochemical pActivity 7.45
- MAPT (microtubule associated protein tau): biochemical pActivity 5.1
- THRB (thyroid hormone receptor beta): biochemical pActivity 5.8
- TP53 (tumor protein p53): biochemical pActivity 4.9
